GO term: intracellular magnesium ion homeostasis
Species: Canis lupus familiaris
Database: Gene Ontology annotations
Description: A homeostatic process involved in the maintenance of a steady state level of magnesium ions within a cell.
Identifier: GO:0010961
Synonyms: cellular magnesium ion homeostasis
Parent terms: is a magnesium ion homeostasis; is a intracellular monoatomic cation homeostasis
Aspect: biological process
Evidence codes: IEA electronic annotation

Genes annotated directly (2):
- TRPM7 (transient receptor potential cation channel subfamily M member 7): involved in, IEA
- SLC41A1 (solute carrier family 41 member 1): involved in, IEA
